ABHD5
Homo sapiens, miEAA, NPInter mature

microRNAs (40):
hsa-miR-1245a hsa-miR-1247-5p hsa-miR-1264 hsa-miR-135a-5p hsa-miR-135b-3p hsa-miR-186-3p hsa-miR-218-1-3p hsa-miR-224-3p hsa-miR-26a-1-3p hsa-miR-26a-2-3p hsa-miR-29a-3p hsa-miR-29b-2-5p hsa-miR-29c-3p hsa-miR-3065-3p hsa-miR-3074-3p hsa-miR-30a-3p hsa-miR-30d-3p hsa-miR-30e-3p hsa-miR-3170 hsa-miR-3182 hsa-miR-335-3p hsa-miR-337-3p hsa-miR-380-3p hsa-miR-4261 hsa-miR-516b-3p
hsa-miR-548a-5p hsa-miR-548b-3p hsa-miR-548c-3p hsa-miR-548d-3p hsa-miR-548h-5p hsa-miR-548i hsa-miR-548j-5p hsa-miR-548k hsa-miR-548n hsa-miR-548q hsa-miR-548w hsa-miR-559 hsa-miR-625-3p hsa-miR-628-3p hsa-miR-708-3p
